# WIZ (WIZ zinc finger)

Organism: Homo sapiens
Source: ChIP-Atlas target genes
Method: ChIP-seq peaks within 1 kb of the transcription start site, averaged over public experiments; at most 1,000 genes are listed

Genes ranked by mean peak score (1000):
NPAS4, IQSEC3, XKR7, HTR5A, CPLX2, INSM2, RAB37, BARHL1, CHGB, MTRNR2L2, CELSR3, L1CAM, GLRA1, LHFPL5, TPH2, GDAP1L1, MTRNR2L8, SNAP25, CCDC92B, CYB5R4, VWC2L, UNC80, EPHA10, NRSN1, NPPB,
NTSR2, ANK1, HES3, HPCA, SRRM3, SST, SLC39A3, DNAJC6, SCGN, SVOP, PDE1C, GRM1, TMEM181, MARCHF4, VGF, OGDHL, RANBP3, ALKBH3, KCNK12, MAPK8IP2, DPP10, CHRM4, TM9SF2, CPNE4, PTPRN,
MMP24, CTXN2, CLVS1, AKAIN1, GPR158, CHRNB2, HS3ST2, NSG2, SCG3, MRPL3, GPR6, CRH, AP3B2, PGBD5, KCNH4, KCNH6, SLC12A5, XKR4, RNF139, OPRM1, CHGA, TPRKB, GRM2, GJA10, KDM3A,
STMN3, PDE4C, SNRPB2, WDR36, GTF3C3, GRIA2, NMS, PCSK1, ORC2, SDHAF3, CRYBB2, SEZ6, TRDMT1, SLC6A5, SLC25A21, ANKRD36C, HTR1A, LEMD3, GCFC2, OR1E1, RPL31, ZFYVE27, SCAMP5, RPF1, CDC16,
TSEN54, CASKIN2, CKMT1B, HEMK2, METTL2A, STX16, SLC7A6OS, PRMT7, ENOSF1, RSPH3, OR1E2, SCRT2, TRPC7, CKMT1A, KCNB1, SCG2, MRPL16, SYP, ACTL6B, ZSWIM1, MARCHF11, PSMC1, DYNLRB2, ACSL6, SMPD3,
ATP6V1B2, CACNG3, STX6, FRA10AC1, ZNF391, CDH23, AAR2, DRD2, CDIP1, GDAP1, RAB3C, ALG10B, TRPM3, RUNDC3A, IKZF3, CMTR2, AATF, USP14, ODC1, PARL, H4C12, SPOP, FANCL, TIGD1, MBIP,
EIF4E2, TBC1D19, RPS20, ABCC6, PCNA, PTPRS, EPM2A, FBLL1, TSLIG3B, RBM45, OXA1L, RABGGTA, DNER, VTA1, PAXBP1, NMBR, MTMR9, PSMG4, PABPN1, AGGF1, GTPBP10, SAYSD1, FAM227B, DTWD1, MTF2,
MED23, GSX1, KATNA1, HBQ1, BAIAP2L2, TUBGCP3, KANSL3, TACO1, MFF, ADCYAP1, UNC13A, SYN1, DDX18, ATP5MC2, TRIM67, S100A8, DCP1A, ANKRD36, NRL, NPDC1, DTD2, NOP53, ZMYM3, PRLHR, PLEKHM3,
MOB4, RTF2, ANKRD34C, LRRC59, HMGA1, HDAC2, NDUFAF5, MRPS10, ESF1, PMS2, AIMP2, NOC3L, TNR, IPO4, CNTNAP5, SLC25A13, CADPS, TINF2, PAQR4, AIP, G6PC1, UBE2Q1, RNF130, PET117, KAT14,
RBM28, HECTD1, NUF2, FRMD3, IDH3B, SYT4, TTPAL, SNRPB, DHRS4L2, VRK2, DDX1, SYT14, ZNF23, MRPL44, LZTFL1, LDAH, DIABLO, TMA16, CPQ, MINDY3, POLR3E, EIF2D, AARS2, FAM163B, SYNJ1,
CCAR2, RPS7, TMEM242, FBXL17, CMSS1, POLR2M, FITM2, STXBP5L, OPA1, POLR2J3, RMND5A, C6orf89, EVI5, CDK5RAP1, ANAPC11, ALYREF, RTN2, KCNIP4, CSTF1, AURKA, PMVK, NR3C1, TCERG1, CCNC, CCDC43,
RFC1, PYROXD1, ZNF337, TMEM179, KLHL20, SLC25A10, TMEM106B, PHYH, COX16, OLA1, GOT2, DNMT3A, CCDC88A, HEATR5A, H4C11, TEFM, ANKRD36B, MTX2, NAT8, ALG10, CPPED1, TTC14, GINS3, UQCC1, NCOA3,
HDAC4, USPL1, PSMF1, MIA2, HMGB1, SNF8, ERCC6L2, EFCAB13, ARL6IP1, METTL9, SCFD1, RMDN2, MRPL39, E2F6, DRG2, PIGBOS1, PIGB, LRRC37A3, FAM120B, TRAF1, THUMPD1, SLC44A1, ITPRID2, CCNL1, DNAH7,
CFL2, CETN3, THUMPD2, NBPF1, VPS16, PCED1A, MYO1A, DCAF11, CCDC83, TCAIM, SPAG16, DIP2C, STK4, PSMD3, MRPL40, MKS1, HIRA, EBAG9, ZSCAN12, RIF1, ALKBH2, UGGT1, RXFP3, NOB1, PSMD7,
PIK3R3, UTP11, TMEM186, PMM2, DCAF10, ASCC3, RBM18, MRRF, CRNKL1, CFAP61, TDP2, ACOT13, SLITRK3, PYURF, PIGY, HERC3, POLE4, NHLRC1, ZCCHC9, VPS29, SLC8A2, RAD9B, CTR9, YAE1, GTF2H2,
TMEM121B, CALB1, C5orf63, FAAH, CCDC59, MRPS23, FAN1, ANKEF1, TM9SF4, MSL2, KRTAP9-6, RAE1, RAB5IF, G2E3, TPK1, RPL38, PPIL4, COX7A2, AVPI1, PSMD14, WDR11, NOL7, GTF2H2C, DHX40, TNFRSF21,
RPL37A, PEX3, LMCD1, GTF2H2C_2, CASC3, ADAT2, NDUFAB1, IMPACT, C1orf74, SLC9B1, DMAP1, DCUN1D5, PTDSS1, MTERF3, ABCF1, THBS4, MTX3, SAR1B, PIGC, FBXO4, EXOSC6, ZFP1, TTC4, DNAJC10, BCL7C,
NUP54, IPO13, C10orf88, ARL14EP, INTS12, GSTCD, EIF2B3, BMS1, MRPL17, WTAP, SOD2, RRP1B, NUBP1, MARCHF7, HSF2BP, CERS6, STX18, ZNF165, TOP3B, RALGAPA1, LTV1, FUS, FAM237A, CISD1, TRIP4,
TBC1D15, GFM1, ALG1, LCLAT1, EPS8, DHDDS, ATG5, TRPC4AP, SPDYE14, SPDYE10, GCA, CCZ1B, IFT70A, ANKAR, XRN2, RPP21, PPFIA3, PGRMC2, MUL1, COIL, C19orf73, AQR, PEX5L, COPS7B, ATP5MC3,
TBC1D13, STAT1, ROMO1, NFS1, IFTAP, ZNF518A, RUVBL1, LSM5, CCDC107, AGK, NDUFS7, MFAP3, HBS1L, FAM114A2, CARMIL3, AKAP10, RABL2B, NSFL1C, GPR155, FAM133B, CEP295, C14orf119, ACIN1, WASHC2C, TMEM230,
THNSL1, SGTA, PDRG1, NPRL2, DNAH14, CYB561D2, ZSCAN30, SCAND1, RAB18, PRMT5, MTLN, TTC17, TMEM198, COL6A1, CHPF, ABCA3, BRMS1L, RNASEH1, SFSWAP, NR1H2, MRPL58, GOPC, CNTRL, C5, TSEN15,
TMEM18, PHF3, NME6, NGEF, RTEL1, NDUFA12, CRLS1, ADGRG7, ZNF473, VRK3, TRIM37, AHR, NUP107, ADAM17, HPS5, GTF2H1, CD320, UCHL5, SLC24A1, RO60, INTS14, CBFB, STAT3, ZNF292, RRN3,
RGPD8, RGPD6, RGPD5, PUM2, ESYT3, MTERF1, HEXA, H4C15, H4C14, CYP20A1, TMEM222, SHLD1, ORC4, MMADHC, MBD5, CCDC39, TP53I3, TANK, SRSF2, MFSD11, DCPS, ZCWPW2, SEC62, RPS3A, RANBP2,
MRPL45, LUC7L, FAM47E-STBD1, FAM47E, DAXX, CCDC91, AZI2, SLC35A3, MAPK8IP1, GINS1, FAM177A1, WDFY1, USP15, HES6, TEX14, RAD51C, NGDN, MPHOSPH10, MCEE, CACNG2, ADK, H2AX, DR1, NOL11, COA7,
UBE2D3, TSSC4, SMIM26, RPL37, CNPY3, CISD2, ATP5F1E, URGCP, UBE2D4, PIGF, HSPA2, CRIPT, CKLF-CMTM1, CKLF, RNF19B, LATS1, EEFSEC, CTNNB1, TSN, RBM12, EIF2S2, CPNE1, VARS2, PNPT1, P4HA1,
NAA20, ZNFX1, ZNF484, TTLL12, SGO2, NANP, NAGK, MRPL21, IGHMBP2, CHCHD2, SLC35F5, SF3A2, RPS15A, PLEKHJ1, PCCB, ZNF202, MRPS5, ELAVL2, UNC50, SRP19, HIBCH, DPY19L4, COA5, FAABTP, PIKFYVE,
PDXDC1, PCLO, NDUFS4, EFHD1, DRD3, ZNF180, USP40, UCKL1, TNRC6A, GPR78, PCK2, AGPS, ZSCAN9, WASHC4, TATDN3, SPRYD7, SDR39U1, NSL1, MDP1, EAPP, BBS5, STMP1, SMARCAL1, RPH3A, PRICKLE4,
NDUFS3, KBTBD4, FRS3, CYCS, COG7, AMZ2, AKAP19, AP3S1, WFDC3, WDR35, SPAG4, PUS3, OTOA, NEURL2, DNTTIP1, DNAJA2, DDX25, CTSA, C2CD5, BTF3, TM9SF1, SRFBP1, RARS1, MTHFD2L, MNAT1,
KAT5, ZNF783, ZC3H6, TCFL5, NEK9, NUCLEOLIN, EXOSC3, ZNF830, TOMM34, SNX5, RSL1D1, NHEJ1, MGME1, LRIF1, CCT6B, PRDX1, PPP1R3D, FAM217B, YIF1A, SUPT7L, SLC4A1AP, SECISBP2L, LONP2, GMNN, ATR,
ABCC11, SRP54, MEST, ZNG1A, WDR74, WDR43, USP30, TANGO6, SIKE1, EIF3M, TAB1, SPHK1, SNRPD1, SF3A3, RAD50, PLCB1, PKP4, NSUN5, NME1-NME2, NME1, KLF11, KDM8, COPS7A, ZNG1E, MRPS31,
ZNF644, OSGEPL1, DECR1, APMAP, NRBF2, NOP16, MTHFD1, MRPL27, HIGD2A, EME1, DNAJC11, CWC25, STK38L, SMIM10L1, SLBP, RSRC1, PRH1-TAS2R14, NUDT15, INPP1, HM13, ESCO1, DNAJC19, TEX10, PKIG, OSBPL8,
PMS1, PGGT1B, ORMDL1, LACC1, SACK1D, CCDC122, AP3S2, ZKSCAN7, THUMPD3, TBC1D32, PDHB, LOC112694756, CST9, CDK5RAP3, ZNG1C, ZKSCAN2, UQCC2, TRIM44, TMX3, TMEM169, SMPDL3A, SLC45A4, RWDD1, PECR, KRR1,
G6PC3, EXD1, CHP1, CCDC102B, YJU2, THOC3, THEM4, PRKDC, PDE6D, NDUFAF1, MCM4, MARS2, HSPE1-MOB4, HSPE1, HSPD1, FOXJ3, FAM161B, DDX56, COQ6, CCT2, MTRFR, ZFP62, UBR2, TNKS2, HUS1,
EXD2, PSMD6, MIPOL1, MAD2L1BP, KIAA1586, KDM4D, GZF1, ECSIT, DPP8, CWC15, XYLB, DDX59, THAP5, HEATR1, DNAJB9, DDX19B, AARS1, TVP23B, SECISBP2, POLR2C, PHOSPHO2, MRS2, CUL9, CFAP210, ZNF638,
SPG11, MRPS35, GOSR2, DARS1, SREK1IP1, SAAL1, RNF6, PLA2G7, HNRNPLL, HLCS, CWC27, CCNT2, SEC23A, LRP2BP, LAMTOR5, IST1, EXOC2, BIRC2, ANKRD37, ALG8, UBOX5, TOLLIP, TAF1B, SRSF6, PEDS1-UBE2V1,
PEDS1, MAN2C1, MAGEF1, FASTKD5, COCH, RIMOC1, AHI1, ZCCHC4, VPS35L, SMIM15, PRORP, PPP2R3C, HASPIN, DHRS4, ASAH2B, UFL1, STK25, SSBP1, PRRC2B, POLR3B, EFTUD2, DNAAF19, XKR9, TMEM41A, SDHAF4,
MMAA, MAPK8, MAPK14, LIN7C, LACTB2, CHST8, CCDC66, AHCY, TOMM22, GMCL1, EEF2K, TYR, SOX5, SEC22B, NID1, MDGA1, GLRA3, DHRS4L1, USP4, RPS10-NUDT3, RPS10, PPIL1, MRPL52, ASNSD1, ASDURF,
YTHDC2, SCAPER, PSMD8, CRBN, C1orf53, ATG10, ZNF843, ZBTB45, TOR1A, TMBIM4, SUPT16H, RPL30, PSMG1, PPM1H, MRPL38, FBXO33, DNA2, ATP6V1G1, AKAP9, ADPRS, TRAPPC12, SRPRB, SEC14L1, SDCBP, LSM2,
ENO1, DUS2, DDX28, WDR48, SGF29, SCN11A, KIFC1, CDC73, ABT1, TASOR, GORASP2, COMMD1, CCT4, ANKRD18A, ZNF425, ZNF398, TMEM209, THAP6, SNX16, SMN2, SMN1, RPL23, RAB7A, CFAP20, CCDC6,
AFG1L, TOMM7, SMG1, SLX1B, SLX1A, ROCK1, PGBD2, ETNK1, CWC22, CDCA7, BOLA2B, BOLA2, L2HGDH, KCTD5, DMAC2L, CD302, SLC36A4, PTP4A2, MORN2, DHX57, DBI, C2orf76, ANO10, ABHD5, ABCB6
